Organism: Homo sapiens
Source: Enrichr library Tabula Sapiens
Set type: marker genes of a cell type
Resource: https://tabula-sapiens-portal.ds.czbiohub.org/

Genes (100):
- HSP90AB1 (heat shock protein 90 alpha family class B member 1)
- PRDX5 (peroxiredoxin 5)
- SEC11C (SEC11 homolog C, signal peptidase complex subunit)
- RPL36 (ribosomal protein L36)
- RPL8 (ribosomal protein L8)
- PPIA (peptidylprolyl isomerase A)
- CEL (carboxyl ester lipase)
- PTMA (prothymosin alpha)
- RPS18 (ribosomal protein S18)
- MT-CO2 (mitochondrially encoded cytochrome c oxidase II)
- COXFA4 (cytochrome c oxidase associated subunit FA4)
- RPL9 (ribosomal protein L9)
- RPS9 (ribosomal protein S9)
- RPL30 (ribosomal protein L30)
- H3-3A (H3.3 histone A)
- RPS8 (ribosomal protein S8)
- GAPDH (glyceraldehyde-3-phosphate dehydrogenase)
- COX7A2 (cytochrome c oxidase subunit 7A2)
- ASCL3 (achaete-scute family bHLH transcription factor 3)
- RPLP1 (ribosomal protein lateral stalk subunit P1)
- RPL3 (ribosomal protein L3)
- COX5B (cytochrome c oxidase subunit 5B)
- TMSB10 (thymosin beta 10)
- FTH1 (ferritin heavy chain 1)
- MT-CO3 (mitochondrially encoded cytochrome c oxidase III)
- RPS4X (ribosomal protein S4 X-linked)
- MT-CYB (mitochondrially encoded cytochrome b)
- MT-ND4 (mitochondrially encoded NADH dehydrogenase 4)
- ATP6V0B (ATPase H+ transporting V0 subunit b)
- MYL6 (myosin light chain 6)
- GNAS (GNAS complex locus)
- RPS27 (ribosomal protein S27)
- RPL28 (ribosomal protein L28)
- MT-ATP6 (mitochondrially encoded ATP synthase 6)
- CHCHD2 (coiled-coil-helix-coiled-coil-helix domain containing 2)
- MT-ND2 (mitochondrially encoded NADH dehydrogenase 2)
- MT-ND1 (mitochondrially encoded NADH dehydrogenase 1)
- B2M (beta-2-microglobulin)
- GSTP1 (glutathione S-transferase pi 1)
- RPL6 (ribosomal protein L6)
- RPS28 (ribosomal protein S28)
- HLA-A (major histocompatibility complex, class I, A)
- MYL12B (myosin light chain 12B)
- ATP1B1 (ATPase Na+/K+ transporting subunit beta 1)
- RPS14 (ribosomal protein S14)
- HLA-B (major histocompatibility complex, class I, B)
- SCNN1B (sodium channel epithelial 1 subunit beta)
- EIF1 (eukaryotic translation initiation factor 1)
- RPL29 (ribosomal protein L29)
- TFF3 (trefoil factor 3)
- KRT18 (keratin 18)
- RPL34 (ribosomal protein L34)
- PPDPF (pancreatic progenitor cell differentiation and proliferation factor)
- RPL32 (ribosomal protein L32)
- UBB (ubiquitin B)
- KRT8 (keratin 8)
- CALM1 (calmodulin 1)
- HSP90AA1 (heat shock protein 90 alpha family class A member 1)
- DDX5 (DEAD-box helicase 5)
- FAU (FAU ubiquitin like and ribosomal protein S30 fusion)
- RPS6 (ribosomal protein S6)
- IGF1 (insulin like growth factor 1)
- ACTG1 (actin gamma 1)
- RPL35A (ribosomal protein L35a)
- RPS15 (ribosomal protein S15)
- RPS19 (ribosomal protein S19)
- RPL12 (ribosomal protein L12)
- CD9 (CD9 molecule)
- TPT1 (tumor protein, translationally-controlled 1)
- RPL18 (ribosomal protein L18)
- ARHGAP18 (Rho GTPase activating protein 18)
- RPL15 (ribosomal protein L15)
- MT-CO1 (mitochondrially encoded cytochrome c oxidase I)
- POSTN (periostin)
- RPL13A (ribosomal protein L13a)
- RPS27A (ribosomal protein S27a)
- EEF1A1 (eukaryotic translation elongation factor 1 alpha 1)
- SERF2 (small EDRK-rich factor 2)
- CALM2 (calmodulin 2)
- RPS2 (ribosomal protein S2)
- CD24 (CD24 molecule)
- LGALS3 (galectin 3)
- TMSB4X (thymosin beta 4 X-linked)
- RPS11 (ribosomal protein S11)
- RPL7A (ribosomal protein L7a)
- TMEM61 (transmembrane protein 61)
- RPS3A (ribosomal protein S3A)
- HLA-C (major histocompatibility complex, class I, C)
- MT-ND3 (mitochondrially encoded NADH dehydrogenase 3)
- APLP2 (amyloid beta precursor like protein 2)
- RPL11 (ribosomal protein L11)
- RPS24 (ribosomal protein S24)
- H3-3B (H3.3 histone B)
- RPL41 (ribosomal protein L41)
- RPL37A (ribosomal protein L37a)
- SRP14 (signal recognition particle 14)
- RPL19 (ribosomal protein L19)
- S100A6 (S100 calcium binding protein A6)
- MT-ND5 (mitochondrially encoded NADH dehydrogenase 5)
- RARRES2 (retinoic acid receptor responder 2)

Set: Lung-pulmonary Ionocyte
